regulation of CD4-positive, alpha-beta T cell differentiation
Mus musculus, Gene Ontology annotations

Any process that modulates the frequency, rate, or extent of CD4-positive, alpha-beta T cell differentiation.

Identifier: GO:0043370
Synonyms: regulation of CD4-positive T lymphocyte differentiation; regulation of CD4-positive T-cell differentiation; regulation of CD4-positive T-lymphocyte differentiation; regulation of CD4-positive, alpha beta T cell differentiation; regulation of CD4-positive, alpha beta T lymphocyte differentiation; regulation of CD4-positive, alpha beta T-cell differentiation
Parent terms: is a regulation of alpha-beta T cell differentiation; is a regulation of CD4-positive, alpha-beta T cell activation
Regulates: regulates CD4-positive, alpha-beta T cell differentiation
Child terms with annotated genes: regulation of CD4-positive, CD25-positive, alpha-beta regulatory T cell differentiation (7); negative regulation of CD4-positive, alpha-beta T cell differentiation (29); positive regulation of CD4-positive, alpha-beta T cell differentiation (37); regulation of T-helper cell differentiation (47)
Aspect: biological process
Evidence codes: IMP mutant phenotype

Genes annotated directly (3):
- Gata3 (GATA binding protein 3): acts upstream of or within, IMP (regulates CD4-positive, alpha-beta T cell differentiation) PMID:18776904
- Sh3rf1 (SH3 domain containing ring finger 1): involved in, IMP PMID:27084103
- Zbtb7b (zinc finger and BTB domain containing 7B): acts upstream of or within, IMP (regulates CD4-positive, alpha-beta T cell differentiation) PMID:18776904

Further genes annotated to more specific terms (61):
- Il4 (interleukin 4)
- Socs1 (suppressor of cytokine signaling 1)
- Sash3 (SAM and SH3 domain containing 3)
- Runx1 (runt related transcription factor 1)
- Brd4 (bromodomain containing 4)
- Socs5 (suppressor of cytokine signaling 5)
- Il18 (interleukin 18)
- Cd83 (CD83 antigen)
- Nfkbiz (nuclear factor of kappa light polypeptide gene enhancer in B cells inhibitor, zeta)
- Ascl2 (achaete-scute family bHLH transcription factor 2)
- Anxa1 (annexin A1)
- Rc3h2 (ring finger and CCCH-type zinc finger domains 2)
- Gimap5 (GTPase, IMAP family member 5)
- Mir326 (microRNA 326)
- Ep300 (E1A binding protein p300)
- Nfkbid (nuclear factor of kappa light polypeptide gene enhancer in B cells inhibitor, delta)
- Tbx21 (T-box 21)
- Il2rg (interleukin 2 receptor, gamma chain)
- Ap3b1 (adaptor-related protein complex 3, beta 1 subunit)
- Bcl6 (B cell leukemia/lymphoma 6)
- Pf4 (platelet factor 4)
- Brd2 (bromodomain containing 2)
- Gpr65 (G-protein coupled receptor 65)
- Gimap3 (GTPase, IMAP family member 3)
- Il23a (interleukin 23, alpha subunit p19)
- Lgals1 (lectin, galactose binding, soluble 1)
- Shb (src homology 2 domain-containing transforming protein B)
- Rc3h1 (RING CCCH (C3H) domains 1)
- Malt1 (MALT1 paracaspase)
- Prkcz (protein kinase C, zeta)
- Il4ra (interleukin 4 receptor, alpha)
- Tnfsf18 (tumor necrosis factor (ligand) superfamily, member 18)
- Runx3 (runt related transcription factor 3)
- Loxl3 (lysyl oxidase-like 3)
- Ccl19 (C-C motif chemokine ligand 19)
- Hmgb1 (high mobility group box 1)
- Stat5a (signal transducer and activator of transcription 5A)
- Foxp3 (forkhead box P3)
- Cd69 (CD69 antigen)
- Smad7 (SMAD family member 7)
- Tgfb1 (transforming growth factor, beta 1)
- Hlx (H2.0-like homeobox)
- Opa1 (OPA1, mitochondrial dynamin like GTPase)
- Nckap1l (NCK associated protein 1 like)
- Klhl25 (kelch-like 25)
- Rara (retinoic acid receptor, alpha)
- Irf1 (interferon regulatory factor 1)
- Zc3h12a (zinc finger CCCH type containing 12A)
- Jak3 (Janus kinase 3)
- Nlrp3 (NLR family, pyrin domain containing 3)
- Ccr7 (C-C motif chemokine receptor 7)
- Il27 (interleukin 27)
- Kcnk18 (potassium channel, subfamily K, member 18)
- Ccr2 (C-C motif chemokine receptor 2)
- Cbfb (core binding factor beta)
- Tnfsf4 (tumor necrosis factor (ligand) superfamily, member 4)
- Ripk2 (receptor (TNFRSF)-interacting serine-threonine kinase 2)
- Mir301 (microRNA 301)
- Il6 (interleukin 6)
- Zfp35 (zinc finger protein 35)
- Il2 (interleukin 2)
